Organism: Xenopus tropicalis
Source: Alliance of Genome Resources disease annotations
Evidence codes: IEA electronic annotation

Associated genes (3):
- LOC116408406 (rho-related BTB domain-containing protein 2-like): implicated via orthology, IEA based on RhoBTB (Dme)
- rhobtb1 (Rho related BTB domain containing 1): implicated via orthology, IEA based on RhoBTB (Dme)
- rhobtb2 (Rho related BTB domain containing 2): implicated via orthology, IEA based on RHOBTB2 (Hsa), RhoBTB (Dme)

Disease: developmental and epileptic encephalopathy 64
A developmental and epileptic encephalopathy characterized by infantile onset of seizures, severe intellectual disabilities, impaired motor functions, movement disorders, and postnatal microcephaly that has material basis in heterozygous mutation in the RHOBTB2 gene on chromosome 8p21.
Identifier: DOID:0070375
Synonyms: DEE64; early infantile epileptic encephalopathy 64; EIEE64; RHOBTB2-RELATED CONDITION
Parent terms: is a early infantile epileptic encephalopathy; is a autosomal dominant disease; is a developmental and epileptic encephalopathy
